microRNA set: negative regulation of synaptic assembly at neuromuscular junction (GO:0045886)
Species: Mus musculus
Database: miEAA, GO Annotations indirect mature

microRNAs (15):
- mmu-miR-362-3p
- mmu-miR-466f-3p
- mmu-miR-466q
- mmu-miR-1192
- mmu-miR-466m-3p
- mmu-miR-329-3p
- mmu-miR-155-5p
- mmu-miR-709
- mmu-miR-466o-3p
- mmu-miR-205-5p
- mmu-miR-669f-3p
- mmu-miR-495-3p
- mmu-miR-467f
- mmu-miR-344-3p
- mmu-miR-669c-3p
